Disease: congenital chylothorax
Species: Xenopus tropicalis
Database: Alliance of Genome Resources disease annotations
Description: A pleural disease characterized by the accumulation of chyle within the pleural space leading to respiratory distress, malnutrition and immunological compromise, either immediately after birth or within the first few weeks of life.
Identifier: DOID:0060646
Synonyms: congenital hydrothorax
Parent terms: is a physical disorder; is a Chylothorax
Evidence codes: IEA electronic annotation

Associated genes (2):
- elk3 (ELK3, ETS transcription factor): implicated via orthology, IEA based on Elk3 (Mmu)
- itga9 (integrin subunit alpha 9): implicated via orthology, IEA based on Itga9 (Mmu)
